BRF2 (BRF2 general transcription factor IIIB subunit)
Homo sapiens, ChEA3 tissue library, lymphatic

Content: genes co-expressed with the factor in samples of this tissue

Co-expressed genes (300):
DYNLRB1, MYL12B, CD99, EEF1AKMT1, RNF5, FRG1CP, ATP5F1C, BANF1, RPL36AP39, URM1, RP1-273G13.1, SNRPFP1, DAD1, RP11-889L3.4, STRAP, C1GALT1C1, RP1-317E23.6, RWDD4P2, SNRNP27, ZCRB1, SNRPD3, PFDN1, FAM32A, HNRNPCP8, PRKAG1,
NEDD8, AC091654.7, COPZ1, PTGES3L-AARSD1, STARD3NL, XRCC6, ELP5, SUMO3, SRP14, RHNO1, RP11-651P23.4, RBM22, DMAC2, COX20P1, BNIP1, RP11-665C16.9, RPL12P38, NELFE, OSTC, TTC1, CFAP96, ARL3, SKP1, ATP23, HSP90AB2P,
ARMC10P1, THAP10, CFL1, UBE2SP1, AC004057.1, RP11-174O3.1, NPM1P23, FABP5P7, TVP23B, POLR2I, PSMB1, MFF, CDPF1, TCEAL8, RP4-576H24.4, BABAM1, PPIA, PDK2, SNRPC, MRPL22, OXCT2P1, CTA-313A17.3, MCU, PEF1, ANP32AP1,
TULP3, PSMC3, ANAPC10, HSP90B3P, RP11-85G20.2, RPS26P2, TUBG1, SF3B6, LAMTOR3, PDE6D, HAUS1, HNRNPC, SH2D3C, PSMB6, HPF1, SNAPIN, SMN1, ROGDI, SF3B4, RPL13AP5, EEF1A1P34, GTF2H1, RAB11A, RPS24P13, FRG1,
MRPL40, RPL5P29, RSU1, RP11-1012A1.7, RP11-212D19.4, RPL37P6, CASP6, NKIRAS2, GYPC, GAPDHP27, RP11-101E5.7, RP13-444K19.1, SLX9P1, ARL6, MRPL21, LYPLA1, MRPL43, NUFIP1, MRPL16, MRPL11, RP11-500M8.7, CTD-2313D3.1, KRT10-AS1, TXN2, PSMD8,
CEACAM1, SNX19P3, YIPF3, COX6A1P2, HSPE1P3, NUP35, IFTAP, PPP6C, GS1-184P14.2, DYNLL1, RP11-435F13.2, RP11-137J7.3, PRADC1, CCDC51, FTH1P15, RAB6A, ACTR10, FKBPL, MRPL18, DNAL4, RPS24P6, AC009065.1, RTL10, PSMD12P1, PPIAP3,
RAB5C, PPP1CA, DOLK, TSEN15, POLR3F, RPL26L1, CHCHD4, SUMO1P4, TBCB, ARMCX6, PIERCE2, TSPAN18, CNOT7, S100A10, RPSAP73, AC104843.3, HMGA1P1, MRPL50P2, PPP2R5D, ZNF625-ZNF20, ATP5PB, HHIP, MYL12BP1, SRP9, MRPS11,
AC005251.3, UBLCP1, FAM174A, MTRES1, RP11-403B2.10, PRAF2, CCDC15, CHCHD4P4, RSU1P1, ATG5, GTF2E1, TIPRL, ZDHHC3, CLDN24, VANGL1, CWC27, KLHDC3, RALA, LL0XNC01-221F2.2, MYL12A, ANXA2P3, VIPAS39, TMEM123, ATP6V1G3, PYURF,
DRG1, RP3-468K18.5, EIF3J, KIFBP, KARS1, GPANK1, RPS26P6, SEC13, SHISA4, TMEM242, YWHAZP6, NUTF2, LAMP3, BMS1P15, MTCH2, CHMP2A, NAA20, CLEC1A, CTD-2184D3.1, SKA2, RAMACL, SNRPEP4, CLTA, HACL1, OST4,
CENPS-CORT, HMOX2, TSG101, TMEM230, RHOQP3, MCRS1, TSN, CIAPIN1, ARMC1, NUDT2, POP7, RPL36AP55, GAPDHP71, RNF181, MOCS2, RP11-466H18.1, MORN2, WDR83OS, PARP1P1, PUF60, COX10, EIF3FP1, DNAJC8, PRR11, CMTM1,
CARD16, TRAPPC3, TXNDC12, MESD, ANAPC13, SEC63P1, PLBD2, LDAH, GNPDA2, PSMA4, RTN4R, BTBD10, RPL6P27, PDZD11, TAF9, EEF1A1P15, RP11-447H19.1, RP11-598P20.5, DCTN6, COMMD3, SLC35B3, TMEM126B, LDHAP3, UBB, RP11-3J10.7,
C14orf119, RP11-514P8.7, VPS45, C1D, GARIN2, ZFPL1, C11orf98, IFT52, NUDT15, POP4, NDUFA12, CYB5R3, GABARAPL2, NDUFB3, IDH3B, TUBB2BP1, COA3, TBX1, CLIP3, MRPL9, SHLD3, KCTD9, POLE3, NDUFB8, RP11-686D22.3
